# 2',3'-cyclic GMP-AMP synthase activity

Organism: Macaca mulatta
Source: Gene Ontology annotations
Aspect: molecular function
Evidence codes: IBA biological aspect of ancestor; IEA electronic annotation

Catalysis of the reaction: ATP + GTP = 2 diphosphate + cyclic G-P(2'-5')A-P(3'-5') (cyclic 2',3' GAMP).

Genes annotated directly (3):
- CGAS (cyclic GMP-AMP synthase): enables, IEA; IBA
- ITPRIP (inositol 1,4,5-trisphosphate receptor interacting protein): enables, IBA
- ITPRIPL2 (ITPRIP like 2): enables, IBA

Identifier: GO:0061501
Synonyms: 2',3' cyclic GMP-AMP synthase activity; 2',3' cyclic-GMP-AMP synthase activity; cyclic 2',3' GAMP synthase activity
Parent terms: is a cyclic GMP-AMP synthase activity
